Organism: Xenopus laevis
Source: Xenbase phenotype annotations

Genes whose perturbation gives this phenotype (1):
- pnhd.L (pinhead L homeolog): mRNA injection PMID:32859582

Phenotype: increased size of the tail bud
An increase in the size of the tail bud.
Identifier: XPO:0129595
Synonyms: enlarged tail bud
